Transcription factor: Batf (basic leucine zipper transcription factor, ATF-like) (part 4 of 4)
Species: Mus musculus
Database: TFLink, small- and large-scale evidence

Targets, continued:
Fam50a, Lrrc28, Coq4, Faim, Zbtb14, Spint1, Churc1, Tab3, Napsa, Hace1, Saraf, Lrrc8a, Dnajb1, Aimp2, Dip2b, Rnf181, Trbv1, Gk, Plaur, Capza2, Ralb, Ssr2, Slc46a1, Herpud2, Gtpbp1,
Cdk5r1, Pigo, Hs2st1, Dynlrb1, Meig1, Tanc1, Cenpw, Mlh1, Nup43, Lhx6, Patl1, Man2c1, Evi2a, Hnrnpd, Cep152, Csf2ra, Mob3c, Wdr3, Ccdc87, Crb3, Tnfaip8, Hibch, Cdkl4, Kbtbd2, Vcpip1,
Micu1, Cdan1, Dio2, Rab36, Gm11172, Rsrc1, Ddx31, Cryz, Specc1, Madd, Klf11, Trp53inp1, Tcte2, Mgat4a, Bcl2a1b, Ndufaf7, Dph6, Calhm1, Phkg2, Rap1b, Ntmt1, Gpr3, Supt5, Zwilch, Ubald1,
Taok3, Hmgcl, Slc12a4, Sgms2, Mtnd4, Procr, Ankrd50, Prrg2, Ptpn3, Gpt2, Cfap57, Dlgap5, Mboat1, Champ1, Arhgap30, Pdf, Prim2, Rnasel, Abcd3, Hmgn2, B4galt7, Adgra3, Cbll1, Gm28041, Traj15,
Nuak2, H2bc14, Snrnp27, Map3k3, Naga, Slc30a6, Tgfbr1, Odf2, 4930524J08Rik, Prrt3, Kif21b, Rras, Actr1a, Rcor1, Lrig2, Eif1ax, Aqp3, Pacsin2, Nup205, Tfpi, Lmbrd1, Mtcp1, Tmem14a, Pim3, Arl2,
Mrps10, Ndufb9, Tmem203, Snrpd3, Brms1, Rnf114, Pmpcb, Drosha, Kcnip2, Ube2b, Gtf2h5, Ppwd1, Csnk2a2, Dnajb11, Zkscan14, Rps6ka2, F3, Golt1b, Drc1, Cnn2, Spag4, Coq10b, Trnau1ap, Tmem41b, Sirt3,
Ppp1r37, Serbp1, A630001G21Rik, Yipf6, Armc1, Spice1, Cldn13, Sphk2, Plscr1, Sox21, Ilkap, Gtf3c2, Nuggc, Sec23a, Cln8, Mrpl11, Ptpre, Stac3, Pfkfb4, Dlx2, Ccnd2, Nmnat3, Spata2l, Fos, Slc2a4,
Ggt5, Armc10, Rab20, Rc3h2, Helb, Wnt10b, Rab11fip5, Srsf2, Exd1, Wdr4, Entrep3, Tnfrsf13b, Nat2, Cd5l, Arrb2, Ccno, Ctxn2, Cenpv, Mad2l1, Dbil5, Aire, Rnf19a, Nol11, Slc23a4, Id1,
Tom1, Pot1b, Hsd17b14, Asxl2, Duox2, Tnrc6c, Ube2q1, Nlrp1b, Sar1a, Vps53, Utp14b, Hras, Rps6kb1, Serac1, Apc, Pygo2, Zik1, Stc2, Fam13b, Fam90a1b, Ramp1, Dennd1c, Saxo2, Nxf1, Timmdc1,
Rnf149, Clec1a, Tfdp1, Klf10, Myo1d, Extl3, Asic3, Ap1s1, Exog, 9130213A22Rik, Map2k4, Plekha3, Swi5, Kyat3, Stam, Oip5, Tdrkh, Nmrk1, Gjc1, Tatdn2, Snx3, Sytl2, Chd2, Zfp410, Selenop,
Ddhd2, Ube2f, Cep350, Slx1b, Tob1, Lrr1, Lmf1, Mre11a, Ncoa1, Zc3h4, Ascl4, Vangl2, Tmem97, Rnf123, Wdr33, Dennd4b, Il27, Ccne2, Tacc2, Ifi203, Cntd1, Cd14, Ythdf1, Txnrd3, Heca,
Tyro3, Slc25a33, Elovl1, Mrps28, Smyd3, Mrps2, Cmya5, Trim8, Zfp157, Arpc5, Ddx19a, Tusc1, Lat, Fasn, Aff4, C2cd3, Fam220a, Klhdc9, Cmklr2, Polr2e, Apbb3, Cdc42bpa, 9930111J21Rik2, Arpc3, Il12rb2,
Pcdh7, Alms1, Hic1, Galr1, Fam199x, Hipk3, Marchf2, Mast2, Vegfa, Zbtb4, Timp2, Cytip, Gmfg, Hip1r, Bcas2, Zfp563, Nfkbid, Ctss, E2f7, Ints1, Trem3, Ddx47, Rmi1, Itpk1, Coa7,
Entpd7, Mtmr6, Abhd12, Gng8, Hoxc5, Cd7, Pdpk1, Dph1, Zfp809, Fam111a, Ticrr, Sec13, Pgap1, Nop56, Cotl1, Gm10721, Wdr18, Pelo, Pgrmc2, Ttbk2, Myd88, Rasl2-9, Nt5e, Srrd, Ccn4,
Pate2, Slc28a2b, Tnfsf4, Dkkl1, Scyl1, Fam219a, Jak3, Sag, Ndufs8, Fam193b, St7l, Upf3b, Thrap3, Tmprss7, Tmem71, Sp2, St6galnac4, Klhdc2, Gprasp1, Zbtb9, Grin1, Nlrc3, Stil, Adrb2, Liat1,
Patz1, Ak8, Esyt2, Mtcl2, Snx17, Pura, Nudt3, Sema6b, Glg1, Or52a5b, Cwf19l2, Eng, Bptf, Ss18l2, Rps11, Miga2, Cyth1, Lrrd1, Dnai4, Rsl1, Nubpl, Tufm, Tex10, Pcbd2, Atp6v0a1,
Kif13b, Ss18l1, Rbm39, Smyd4, Dync2i1, Utrn, Basp1, Traj16, Cenpn, AI987944, Tnip2, Brd9, Stx11, Eef1d, Rbm4, Acvr2b, Thy1, Dhrs9, Trim44, Cct4, Polr1g, Stxbp1, Rabl3, Plat, Slc17a9,
Myh10, Ddx24, Serinc4, Pi4kb, Osbpl11, Hmcn1, Dram1, Dgat1, Serpinb12, Vps8, Gstm5, Nedd8, Slf1, Gng2, Dis3l2, Fnip2, Eml1, Ralbp1, Wdr75, Dcaf6, Pikfyve, Atf7ip, Gng7, Cdr2, Rtp4,
Irgm2, Rsad2, Rhof, Rab11fip4, Ptpn5, Abl1, Crtap, Akr1e1, Fam169b, Alyref, Cinp, Hrh3, Fyco1, Psat1, Slc66a2, Actrt3, Cerk, Lactb2, Cdc27, Apba1, Rpap2, Lmbr1, Vim, Rab35, Tmem82,
Plekhb2, 2610008E11Rik, Lamp1, Glul, Ffar4, Mical1, Rtcb, Dyrk1b, Vps26b, Slc16a4, Ctdspl2, Eea1, Fis1, Ttc32, Tctn3, Edf1, Calr, P2ry12, Znfx1, Ppp1r16a, Cnot3, Rab43, Taco1, Trmt2a, Rbm45,
Il12b, Rps3, Fancd2, Nrde2, Krt86, Alg2, Mtfmt, Pgp, Hilpda, Wdr37, Tex15, Aars1, Barhl1, H2-M1, Tigar, Abhd17b, Hdgf, Racgap1, Hsbp1, Fam3c, Uqcc5, A430033K04Rik, Brd7, Dcp1a, Trim32,
Zfp523, Ttc21a, Scin, Chfr, Ptprn2, Zfp952, Urod, Hook2, Adrm1, Atp13a3, Vwa1, Hcfc1r1, Ywhaq, Commd5, Ska2, Utp4, Tmem129, Far1, Orc3, Ptp4a2, Acad11, Fcho1, Gm21976, Neurl2, Stat3,
Gfer, Slc17a5, Cysrt1, Lrrc46, Grcc10, Galnt10, Btnl10, Ms4a19, Pex7, Trmt112, Tmed5, Ric1, Ubr4, Bmp8a, Piwil4, Aacs, Hes6, Dok3, Rcor2, Anapc4, Rfk, C2, Rbmxl1, Gmcl1, H2bc21,
Stx7, Rnf14, Smn1, Klhl2, Cdc25c, Spns3, Pde3b, Manf, Nudt22, Mrm1, Il21r, Neto1, Suv39h2, Aco2, Tm2d2, Ppil1, Mapt, Mamdc4, Mrps25, Fundc1, Tmem231, Zfp169, Fam114a1, Lrch3, Nit2,
Igkv10-96, Gtf2e2, Acot9, Klhl17, Nxt1, Sdhaf4, Zfp398, Cnp, Plekhh3, Ubr2, Hmgxb3, Yjefn3, Rnmt, Tent5d, Rab34, Pkm, Mettl16, Lrba, Mycl, Slmap, Recql, Cog6, Prkcb, 2610021A01Rik, Mettl6,
Zfp128, Amigo3, Prss46, Mtrf1l, Sh2d3c, Mipol1, Srm, Ncstn, Gnl1, Dcaf12, Pole, Ppp2r2a, Cfap77, Sec63, Wdr35, Eif3j1, Clns1a, Actn3, Lmbrd2, Taf4, Efcab11, Tars2, Tsc22d1, Nab2, Msl3,
Or13a18, Ptger1, Mcm8, Ube2r2, Dnttip2, Wdr43, Slc60a2c, Arhgap19, Pik3r1, Tgfb2, Foxred1, Plagl1, Ptgfrn, Tlr6, Rogdi, F2rl3, Vwa5a, Lrrn3, Atxn3, Dera, Ufm1, Zscan26, Igbp1, Lrrc56, Nedd9,
P3h4, Gpc1, Atat1, Itpr2, Mocs1, Sowahb, Ckap5, Aarsd1, Cox7a1, Celf5, Apmap, Pnn, Heatr5a, Mtmr9, Gbp8, Lrrc49, Rbm47, Rin3, Spsb1, Polr1a, Ndrg2, Ciapin1, Plbd2, Fbxo44, Fbxo48,
Cbx2, Elob, Cd274, Mogs, Rbpjl, Gm11168, Rab39a, Clip2, Mef2d, Trbv23, Tiparp, Add1, Cd52, Neb, Flad1, Mcts1, Fastkd3, Nusap1, Edem1, Dab2ip, Tcta, Tdrd5, Casp8, Foxa1, Akirin1,
Hjurp, Cyb5d2, Bola2, Ascc1, Hspbap1, Bcar3, Ppp1r1b, Gopc, Trbv20, Rspry1, Adh5, Dusp11, Slc5a6, Zfp738, Pdcl, Habp4, Lss, Dhtkd1, Ell2, Orc5, Sema4c, Srcin1, Podxl2, Gm5414, Ndufa3,
Usp48, Slc35a1, Tmem167b, Syt2, Rad23b, Vps72, Cuedc2, Snf8, Dnajc18, Cd46, Exoc3, Fbxw2, Cers6, Mroh1, Alpk2, Nfkbiz, Fbxo10, Slc41a1, Unc80, Nelfa, Scrt1, Ncapg, Slk, Zfp638, Gm10964,
Iigp1c, Commd10, Bap1, Dnah17, Katnbl1, Npas2, Apbb1, Fam161a, Psma7, Mrpl13, Ccdc174, Ttc5, Pebp1, Ndufaf5, Sp7, Akr1b10, Fam91a1, Rbm33, Zc2hc1a, Zfp553, Mrpl20, Smurf1, Cbx1, Ak6, Abca5,
Msmo1, Cep68, Pycr3, Zfp457, Clint1, Braf, Cherp, Coq7, Rbbp5, 4930544D05Rik, Abcb9, Fdft1, Setdb2, Brap, Cyp11a1, Numbl, H2ac15, Tmcc3, Otud4, Cspg5, Arf3, Ugcg, Mrpl37, Gemin2, Psd3,
Usp28, 4930503L19Rik, Bmp2k, Psmd13, Ppp4r3b, Gemin6, Spast, Larp4, Mettl18, St8sia5, Il18r1, Ncln, Map1lc3b, Derl1, Clptm1, Aldh3a2, Rbck1, Polr2c, Ap5b1, Septin9, Cpsf2, Cdca2, Eef1e1, Nelfe, Dld,
Tuba1c, Eid2, Rell1, Gpcpd1, Foxj1, Zfand1, Ehd1, Thbd, Oxnad1, Otos, Trim59, Setd2, Hsp90aa1, Dctn2, Zzef1, Dock11, Msl3l2, Zfp740, Hmbs, Mrpl27, Mrps18c, Ccdc17, Skp1, Insm1, Kat6a,
Ccdc93, Hsf2, Tk1, Stx18, Foxq1, Tmem131, Fance, Ube2d3, Arih2, Tmem198b, Yme1l1, Col1a1, Ppib, Aif1, Dhx32, Slc75a1, Crebzf, Msh4, Myl2, Fau, Rpl10, Nsun2, Pigt, Sf3b1, Tmbim4,
Mthfs, Pwwp2b, Tes, Wdr91, Brf2, Iqgap1, Casp16, Tcf24, Atg4b, Glipr1, Ormdl2, Itpka, Mepce, Pde4a, Zfpl1, Ube3b, Btbd6, Cldn3, Grb10, Tyw2, H2-T22, Cd69, Poglut2, Sfxn1, Isca1,
Lta, Hdac6, Cables2, Zfp787, Tbccd1, Fam98a, Bgn, Fam168a, Med30, Mycbp2, Mzt1, Slc19a2, Nif3l1, Chmp2b, Myo1g, Mms19, Blzf1, Abt1, Arpc1a, Arfgap2, Cactin, Atp6v1f, Inhba, Snrnp70, Il1rl2,
Lmnb2, Proser3, Mib2, Cfap97, Nkap, Arpp19, Dlg1, Tmf1, Sec24a, Mrpl21, Bend4, Eif4e2, Pmvk, Lck, Tbc1d31, Dis3, Foxj2, Pdlim5, Tnfsf8, Arhgdib, Uqcc2, Trim37, Ttc38, Ncor2, Fam110b,
Trmt10c, Pttg1ip, Eri2, Chtop, Nqo1, Gnai3, Spink10, Lrp8, Slc2a6, Tle4, Septin2, Tob2, Gdf9, Cyb5a, Rpl5, 4930522L14Rik, Rptor, 4921504E06Rik, Slco4a1, Prpf19, Ascc3, Snrpb2, Mettl25, Fscn1, Taf6l,
Maskbp3, Irf8, Cd226, Mrpl35, Ddx50, Ubxn10, Dnajb14, Bad, Rps6ka5, Ggn, Sf3b3, Scand1, Nhp2, Fgf21, Krtap4-16, Fgf2, Kifc3, Tomm34, Zfp61, Mier3, Cblb, Tigd2, Fkbp8, Airim, Ergic2,
Pbk, Plekhg2, Ttc21b, Cadm4, Fstl5, Ap1s2, Canx, Cmtr2, Gnptg, Cemip2, Ganc, Rpf2, Gm26920, Gpn2, Uba1, Zfp40, Desi1, Chchd4, Aars2, Rb1cc1, Slc41a3, Rrp9, Yaf2, Samd9l, Elavl1,
Usf3, Sbf1, Plce1, Cd3g, Slc23a1, Ssc5d, Gm49342, Sf3b4, Comtd1, Cirbp, Gas2l3, Cbx8, Marchf5, Snrpc, Rtn4rl1, Rhoq, Golim4, Rnd2, Spout1, Znhit6, Arhgap39, Lman1, Arfip1, Commd6, Mrpl57,
Sntb2, Stag3, Ppp1r15a, Fem1c, Sft2d1, Slc25a29, Ccny, Tert, Clec16a, Ighm, Pm20d1, Pitpnc1, C1galt1c1, Rab5if, Ppp1r35, Abcf1, Pgs1, Lrwd1, Ints13, Tubgcp4, Cd28, Mapk14, Klre1, Slamf7, Dlst,
Slc25a22, Ube3a, Ube3c, Ap5m1, Fbh1, Mrps14, C1qtnf1, Zfp764, Jag1, Fbxo38, Ifi204, Nr1h2, Pik3r2, Tlk1, Capn10, Parp6, Tlcd3a, Gm20695, Slc35a4, Ap2a2, Mrps31, Cdc123, Rwdd1, Card19, Ankrd63,
1700020A23Rik, Figla, Klk9, Nlk, Dxo, Arhgef11, H1f8, Smarcal1, Lsm5, Tvp23b, Lrrc59, Tmco6, Ormdl1, Pdia5, Dsn1, Tysnd1, Ptges, Pigb, Nlrp3, Pdzd7, Khsrp, Megf11, Krt83, Eral1, Tmem95,
Notch4, Trav2, Sec23b, Ovca2, Elp1, Cdc50a, Trappc5, Cops9, Supt3, Ranbp1, Kars1, Gbp5, Abcg4, Cd6, Pigp, Ccna2, Siah2, Cenpb, Atic, Pdik1l, Zfp661, Gtf2ird2, Dpf3, Zfp644, Cep250,
Slc41a2, Srsf1, Zbtb44, Ubfd1, Cecr2, Fbxl4, Rfx5, Cblc, Impdh1, Zfp58, Cd151, Dhrs11, Ralgds, Gpr155, Gm17349, Ccdc28a, Ndufaf6, Lclat1, Aldh18a1, Rnf40, Prkcd, Arhgap29, Atp5mf, St8sia4, S100a3,
Zfp36l2, Afg1l, Git1, Nt5c2, Wnt3, Cdv3, Mfsd8, Selenom, Rps10, Pmch, Parpbp, Nppc, Ifit3b, Cdk10, Atp2c1, Znrf3, Lima1, Farsb, Ube4a, Arhgdia, Cox5a, Trim24, Ube2q2, Wdr81, Adck5,
Gadd45g, Gcat, 2010109A12Rik, Zfp747, Gpr65, Bcl2l2, Gmpr2, Tjap1, Adgre5, Ephx3, Zfp846, Ints6l, Letm2, Zfp341, Nup214, Trav3-1, Ebi3, Hectd4, Ldah, Atp5f1b, Dync2h1, Usp8, Gca, Slc6a6, Rara,
Ywhae, Mrpl42, Pnpla8, Prdx3, Six5, Il24, Slco3a1, Zbtb7a, Zfp420, Rbp7, Ubl5, Rpl39, Dkc1, Bccip, Aunip, Alg1, Jpt1, B230307C23Rik, Map7d1, Cd180, Lag3, Mdp1, Ttc8, Tet3, Dclre1a,
Rab4b, Hoxd3, Plcl1, Cxcl5, Slc38a10, Psmc4, Pnisr, Zfp566, Irs2, Snx9, Usp36, Fam184a, Phospho1, Map2k5, Nasp, Hagh, Klrd1, Golga7, Uap1, Cyp4v3, Zhx2, Gm21992, Plekha7, Gm26965, Klf2,
Rraga, Tube1, Armc9, Tmem50b, Taf5l, Gucd1, Srl, Prdx2, Sgtb, Vps26c, Ufsp2, Txn1, Prepl, Aim2, Or52b3, Tst, Rreb1, Dnajc12, Ppm1l, Phyh, Abcc2, Ankrd28, D16Ertd472e, Zfp276, Max,
Yy2, Denr, Cetn2, Ebf1, Lyrm2, Kctd11, Lgalsl, Rpl38, Smg1, Tbcel, Pdyn, Clstn3, Coq6, Ago1, Rragb, Slc39a7, Atp11b, Gon7, Wasf2, Fgr, Adam17, Akap7, Crabp2, Csk, Rnf39,
Plin3, Cand1, Trappc10, Pym1, Cdk20, Gm20458, Nipa2, Smpd1, Scp2, Trp53rkb, Umad1, Yipf4, Sephs2, Bcl2l12, Cmc4, Oscar, Stum, Zfp273, Mtmr2, Mast4, Faf1, Ankrd48, Zfp658, Ctnnbip1, Ccz1,
Pals1, Arhgap4, Nckap1, Rlim, Tmx2, Itch, Cfap410, Med4, Zcchc10, Otud1, Ermp1, Ubr3, Dyrk3, Dixdc1, Oasl2, Cfap300, Katna1, Polr1h, Mrgpre, Tmem18, Nifk, Arid4a, Wdr5, Cacnb1, Uqcrfs1,
Gspt1, Gdf11, Cbx5, Tardbp, Frs2, Nt5c3b, Rnf24, Thap7, Plag1, Upf3a, Trafd1, Ippk, Wipi2, Nrros, Cd9, Creld1, Glrb, Ppp1r12a, Dync2li1, Ier5, E2f4, Gm9978, Zranb3, Btla, Atf7,
Pros1, Timm50, Rad51ap1, Ube2l3, Lsm11, Tmtc2, Pygl, Ttll12, Alg14, Triap1, Tnfrsf8, Rasgrp2, Pdlim1, Ccdc57, Tsc22d2, Sufu, Dact3, Opn1sw, Lrrc63, Hes1, Dusp22, Slc6a17, Lmnb1, Chga, Exosc1,
Senp3, Gm2a, Mlkl, Avil, Ramac, Ptpn11, Rpgrip1, Nrg4, Gbp10, Nos1ap, Cacnb3, Jagn1, Wdr6, Eci2, Ralgapa2, Traf5, Sgsh, Fa2h, Ndufv1, Lamtor1, Cggbp1, Pafah1b3, Ppil2, Mmp10, Micu3,
Sdad1, Sptan1, Dynlrb2, Rasa2, Rnf5, Ahi1, Tnfrsf14, Trbv12-1, Loxl1, Bcr, Zbtb34, Nrf1, Rundc1, Nutm1, Amz1, Thbs1, Haus4, Egr2, Plek, Mief1, Appbp2, Dtx3, Gm20503, Aida, Traip,
Acaa2, Golga5, A930002H24Rik, Tcf4, Synj2bp, Mlf2, Cep97, Phf20, Rab27a, Spata33, Rbl1, Gpbp1l1, Lims1, Mus81, Alkbh6, Cnbp, Eif3i, Ddx39a, Ankrd10, Trgj4, Gm44503, Baz1a, Gatad2a, Pcnt, Yrdc,
Ppt1, Alg9, Nap1l1, H2ac23, Stk25, Tspan33, Rhbdd2, Kpnb1, H2ac13, Mef2c, Cep128, Galns, Ccdc38, Trp53i13, Rnf44, Abcb7, Msl1, Slc1a4, Kif9, Rbm11, Pmaip1, Spg11, Dhx38, Axin2, Setd7,
Tnfrsf10b, Cdpf1, Timd2, Thumpd3, Snx5, Arfrp1, Mosmo, Dennd4c, Med6, Runx2, Dolk, Mvd, Rfc3, B3galt4, Slc30a5, Zfp958, Stx5a, Fut8, Zfp951, Herc2, Mrm3, Ebna1bp2, Cgrrf1, Ccr5, Nol9,
Dnajc27, Ttc7, Tent2, Rhbdf1, Rbm5, Spop, Il6ra, Lsm1, Wdr45b, Phf13, Pip4p1, Tex19.1, Camsap2, Btg3, Mdh2, Armc8, Dpp8, Sike1, Terf2ip, Zbtb38, Cdc16, Gpr35, Actg1, Nadk2, Slc9a8,
Sorl1, Prmt5, Disp3, Slamf8, Mef2a, Eif4e, Csnk2b, Tmem106b, Tubd1, Ccl5, Slc9a5, Abhd16a, Matk, Timm8a1, Lrrcc1, Spata1, Ada, Plrg1, AU041133, Slc10a3, Adap2, Slc66a3, Stk35, Actr3b, Zfp236,
Fastkd1, Dele1, Ubald2, Kdg4, H2-T10, Ankfy1, Gps2, Apobec1, Snrpb, Pom121, Sgsm2, Slc25a36, Zfp316, Fcmr, Tmem230, Mmd, Fiz1, Zfp354c, Sms, Capn8, Pfdn2, Med7, Sumo3, Gm16181, Tmem205,
Neil1, Kcnc1, Cetn4, Brms1l, Timm13, Mob4, Tmem70, Kif1c, Dmac2, Ncf2, Cep290, Lipe, Aga, Itpkc, Zc3h8, Hivep3, Polr2d, Klc4, Rpl31, Fcrl1, Huwe1, Tbl3, Sdc3, Inpp1, Abcd1,
Scamp5, Ctla4, Senp6, Trpc1, Toe1, Camta1, Tial1, Kmo, Dnajb2, Ankrd2, Pak6, G6pc3, Kctd5, Eif4h, Pbld2, Rhoj, Zfand3, Endog, Ddx17, Limch1, Cfap298, Oma1, Nt5dc1, Ostc, Synj1,
Rnd1, Hsd17b8, Mettl28, Faf2, Rilpl2, Vav2, Oard1, Ankrd13d, Emilin1, Adcy9, Etv4, Asb6, Jmjd4, Gsto2, Gpx1, Iqcf1, Gpr33, Coro1c, Izumo4, D130043K22Rik, Il2rg, Il17re, Get4, Atp5if1, Hint3,
Usp21, Mustn1, Ccdc14, Cct8, Piezo1, Plin5, H1f1, Tk2, Ubac1, Fh1, Tor1b, Col20a1, B3gnt2, Eml2, Fra10ac1, Serf2, Opa1, Zdhhc15, Plekho1, H1f2, Eno1, Elovl5, Iqch, Rabggtb, P2ry2,
Cep19, Igkc, Rpl26, Bag1, Parp9, Wbp1l, Ttc4, Mtmr4, Gm28539, Abhd14b, Zkscan8, Pik3cd, Sh2b2, Ss18, Spaca6, Nelfcd, Pisd, Tada2a, Ptpn2, Sgk1, Usp53, Mrpl19, Map3k11, Sugt1, Hnrnpdl,
Plcg1, Stk32c, Rac2, Cyp17a1, Fkbp5, Lsm8, Camk2g, Arl6ip5, Eif4g1, Eif5a, Hivep2, St6gal1, Gm28053, Pycr1, Hmgcr, Nampt, Rps15, Pet117, Oasl1, Fam169a, Atp6v1d, Smap1, Naxe, Mroh2a, Ptpn21,
Npc2, Fhip1b, Nbeal1, Efhd2, Ccdc92b, Tmx4, Cyp39a1, Klf4, Epb41l4b, Ccng1, Appl2, Phf21b, Tbc1d22b, Nat8f4, Mapre2, Nfic, Zfp777, Rgs20, Maml2, Oat, Setd5, Mxi1, Creld2, Commd3, Sdc4,
Klhl15, Rundc3b, 2310022A10Rik, Smim11, Trim45, Deaf1, Evx1, Pheta1, Cbx4, Zswim1, Tefm, Kirrel2, Mindy3, Tex2, Styxl1, Traf2, Lasp1, Cry2, Nab1, Psmc6, Nsdhl, Rnf4, Polr1c, Eif4a1, Arhgap35,
Tomm5, Zfp580, Ano6, Cenps, Pih1d2, Srd5a1, Anxa2, Hps4, Xkr5, Dhx36, Gata3un, Kras, Rufy3, Ggps1, Slc25a53, Ocel1, A930004D18Rik, Paip1, Sod1, Fbxl19, Wsb1, Echdc3, Gprin1, Acad8, Bag2,
Osm, Ptgr3, Emg1, Brat1, Atp5pb, Baiap3, Phf3, Tti1, Dnm2, Pank3, Mrpl30, Hnrnpu, BC025920, Cog2, Lsm3, Man1a, Slc68a1, Usp39, Pde11a, Ccr9, Pafah1b1, Larp7, Riok2, Cdkn2aip, Tmx3,
Slc15a3, Ezh2, Timm22, Fgd3, Vkorc1, Ltf, Rnf141, Gosr2, Napb, Hmgb2, Wdr83, Abhd10, Rapgef3, Scfd1, Polr2g, Dnaaf4, Bsdc1, Trappc3, Irf2, Eef2k, Cage1, Txk, Erg28, Hepacam2, Ahsa2,
Nudt19, Phf11b, Mpp3, Pias1, Gtf2h2, Bicd2, Ifna14, Zgpat, Chuk, Grsf1, Ctse, Itfg2, Syndig1l, Usp54, Pdrg1, Krt16, Cdadc1, Gfpt1, Taf13, Efnb2, Dbp, Il12rb1, Tlcd3b, Plk3, Tmem116,
Tsen34, Zfp94, Rbm14, Samd8, Gnai2, Klf9, Rtf2, Ahnak, Dnajb5, Sco1, Sepsecs, Tigit, Ndufaf1, Ctps2, Zfp938, Cd244a, Ncmap, Suclg1, Htatip2, Ppp1r7, Ubl4a, Ptprcap, Arid2, Cdkn1a, Wdr93,
G2e3, Wbp4, Bbs1, Epas1, Extl2, Tmem120b, Lix1l, Fktn, Rad9a, 4833439L19Rik, Letmd1, St3gal5, Icosl, Il18rap, Lpcat3, Lyrm7, Dcdc2b, Ikbkg, Med21, Dgcr6, Furin, Dgkz, Fry, Zbtb12, Psma6,
Zfp715, Chrne, Gm5447, Cenpl, Trmt5, Lgr4, Usp32, Copb1, Mtor, Rgl2, Prpf8, Mgat1, Pdia4, Sdha, Ccdc91, Hspb6, Scn8a, Mthfd2, Mthfsl, Slc9a1, Gm12258, Sh3yl1, Nkrf, Astl, Vwa8,
Zfp949, Cdk4, Rtel1, Mapk6, Fam107b, Slc4a1ap, Epm2a, Mtnd3, Ptpra, Lig3, Gngt2, Hrk, Syt7, Adamts6, Hadha, Coro1a, Mfhas1, Ppie, Tnfaip6, Dlg4, Washc5, Ephx4, Pla2g6, Plac1, Zfp81,
Elp6, Tox2, Abcg3, Inpp5k, Cux2, Atl3, Slc25a15, Tubb2b, Ucp2, Pitpnb, Tagln2, Nup35, Kbtbd3, Nus1, Zbtb33, Krt6b, Tgfb1, Sco2, Ski, Xpo7, Dgkd, Abtb3, Frmd4b, Prdm4, Skil,
Znrf1, Tmem109, Brix1, Mafb, Cd55, St7, Bcas1, Foxd2, Setmar, Slc2a13, Tuba1b, Mid1, Blvra, Sec61a2, Ano10, Ndufb10, Lgals1, Arl15, Ildr1, Pabpn1, Dnajc25, Klra2, Exoc6, Nmnat1, Ptgs2,
Ms4a4b, Zbtb45, Qser1, Mzb1, Tspan6, Glb1l, Slc35d3, Tmem260, Gmeb1, Sppl2a, Rcbtb2, Cdk12, Gadd45gip1, Cep170, Wdr62, H2az2, Myo5b, Edc4, Catspere2, Xpr1, Ipo11, Cyct, Cdon, Antkmt, Zfp868,
Creg1, Trnt1, Ciz1, Coq3, Samd5, Mfn1, Zfr, Per1, Eif2s2, Smim12, Rala, Mrfap1, Cops5, Qrsl1, Esrrg, Golph3l, Msl2, Btf3l4, Nfyb, Rassf7, Nsmce4a, Prdm11, Traj42, Vps26a, Invs,
Pi4k2a, Anapc10, Ddit3, Gpatch2, Smcr8, Nrdc, Cul5, Las1l, Tlx2, Ypel4, Slc39a11, Chm, Pgm2, Hcst, Rps9, Camk2d, Sema3c, Psmd9, Nr4a3, Socs3, Sptlc2, Fam221a, Fam8a1, Selenos, Stard5,
Fkbp10, Dhx29, Rabl6, Mapk1, Vps13c, Tpgs1, Frmd6, Spcs2, Dennd6a, Sumf2, Inca1, Poc1b, Rrp1, Eif3k, Vash2, Atp6v0d1, Afdn, Moap1, Cenatac, Dvl3, Nherf1, Depdc7, Narf, Txndc12, Syne2,
Polr3e, Pgls, Zfp729b, Troap, Nans, Megf9, Tmem126a, Wdr55, Aar2, Svop, Hephl1, Mapda, Lamc2, Tlnrd1, Terb1, Zfp239, Edaradd, Wdpcp, Ctsa, Ykt6, Lrrc39, Nsd3, Fam20c, Ptprj, Zcwpw1,
Pfdn4, Frmd8, Igkv2-109, Tlr4, Pdcd1, Hsd17b2, Chkb, Psmb1, BB014433, Pip5k1a, Mutyh, Psph, Trak2, Rab3il1, Lrrc66, Flot1, Ints4, Trpc4ap, Bub1, Tmem107, Ints12, Dnajc8, Taok2, Mphosph9, Asxl1,
Tgif2, Dapk1, Prep, Thap1, Ctu1, Gm21974, Atosa, Orc6, Fgd1, Taf9b, Dnajc15, Zfp810, Top2a, Exph5, Cab39l, Ffar2, Foxf1, Apip, Igfbp4, Tmem64, Brox, Cep57, Kmt2e, Tmem259, Nfu1,
Zup1, Siah3, Perp, Atp6v0e, Chmp3, Rpl18, Etv1, Ipp, Apbb1ip, Cdh23, Tubb5, Mroh7, Kcnj4, Tmt1b, Exosc5, Foxo3, Zc3h14, Fkbp4, Gm10722, Ubxn1, Tnnc1, D430019H16Rik, Trdv4, Rars2, Tmem267,
Zfp281, Abhd17c, Mybbp1a, Fbxo36, Foxj3, Trim41, Sumo1, Il4ra, Ltbp1, Txnl1, Pole4, Cxcr6, Mvp, Rab30, Plekha1, Nt5dc3, Fign, Zfp704, 9430015G10Rik, Lfng, Ccdc177, Mettl9, Atoh8, Dnai1, Hbegf,
Hnrnpc, Kcnj16, Polr3b, Ifi208, Ing3, Helq, Hdac5, Alg6, Scoc, Fam193a, Elmo3, Sri, Prlr, Gm21981, Zfp983, Parp16, Pask, Hexa, Atg2b, Nek8, Hectd1, Prex1, Agrn, Virma, Cfap61,
Klrb1c, Arl6ip4, Ddah2, Pik3cg, Arid1b, Rpl35, Ripk2, Srpk1, Ap4m1, Arl13b, Rigi, Aqr, Jaml, Tmem53, Haus1, Smim19, Cog8, Prkce, Rnf170, Irf3, Pcnx4, Sgo1, Cep78, Rbm10, C2cd5,
Kif13a, Xpnpep1, Zfhx3, Ltb, Slc35e1, Ajuba, Zfp148, Asl, Stx6, Ttc28, Casp8ap2, Stpg2, Smc5, Tamalin, Niban2, Slc39a1, Lrrc45, Fbxo5, Fam174a, Mrpl49, Rpa3, Ccr4, Emc2, Etnk2, Serpinf1,
C1s2, Foxp3, Zfp84, Rab24, Dda1, Npff, Akap3, Nup133, Gna12, Erbb3, Tsc2, Stk11ip, Naa60, Gm42878, Pccb, Dnajc24, Xbp1, Pop1, Parvg, Rapgef4, Zfp41, Ogfr, Tollip, Pde6a, Abracl,
Smagp, Ybx1, Ccnl2, Arpc4, Arhgef6, Fibp, Pik3r6, Rbak, Aimp1, Gm9958, Nudt2, Bbs4, Dync1i2, Myo1b, Zfhx2, Ndufab1, Stk16, Tedc1, Adam1b, Castor1, Skida1, L3mbtl2, Tmem263, Cdc42ep4, S100a6,
Mars2, Degs1, Srprb, Lpxn, Elp3, Sdr42e1, Prmt2, Nudt16l1, Sfxn4, Tex26, Lnx2, Olr1, Robo3, Flcn, Rps25, Nmi, Maml1, Pts, Sec23ip, Uck1, Asb15, Gm11175, Tmem154, Hspa4, Irf1,
Pabir2, Garre1, Med26, Map9, Ddx19b, Adgrl2, Cirsr, Pgpep1l, Eaf2, Cog5, Dclk2, Cct2, Jkamp, Armh3, Gramd1b, Myo19, Plpp6, Akt1, Tspan14, Il5, Hmga1, Elac1, Lrrc75a, Gphn, Arhgap23,
Tpk1, Rdm1, Cit, Rassf3, Cfap45, Gtf3c4, Spin4, Gm5148, P3h1, Zfp839, Tmem201, Erc1, Atpaf2, Llph, Zfp280b, Tspyl1, Acot13, Gm20715, Slc18a1, Ndufa6, Ap1ar, Swsap1, Eif2ak1, Rnf103, Ppp1cc,
Astn1, Arnt, Acp2, Kif19a, Med17, Macir, Klf13, Cklf, Fam53b, Slc22a5, Mkln1, Myl12a, Rpl10a, Trbv13-1, Tmem191, Alcam, Klhl10, Nectin2, Scaf8, Map3k15, Tmem160, Slc6a21, Atpaf1, Cd101, Stt3b,
Syn3, Fundc2b, Ube2g1, Bcl6b, Spag6, Dnph1, Serpinb8, Klhdc4, Mbd2, Slc45a3, Gm28036, Zfp688, Ikzf5, Tinf2, Tasor, N4bp2l2, AY074887, Nfya, Csf1, Zswim4, Cimip5, Itga4, Pdlim2, Gcn1, Traj23,
Ccnt2, Smim7, Ebf2, Tmco2, Erlin2, Rexo4, Crtc2, Zbtb43, Sccpdh, Add3, Stambpl1, Lrrc8c, Bcdin3d, Galk2, Rock2, Fus, Nes, Esrp2, Wif1, Tmem214, Zfp459, Mast1, App, Pvr, Eri1,
Polr2i, Rbbp9, Poldip3, Timm44, Psen1, Vcl, Rgs3, Mob2, Rnf31, Immt, Manbal, Pgm2l1, Large2, Prelid2, Plxnc1, Clcc1, Lif, Or6e1, Pnpo, Usp18, Anxa11, Angel2, Akap11, Rrp36, Tff1,
Gzma, Bin1, Pheta2, Arhgap32, Cfap184, Ifitm1, Ddr2, Tmed1, Arhgef19, Cers5, Cops4, Prdx5, Trbv19, Klhl26, Cep57l1, Dbr1, Phlda1, Zfp959, Alg3, Otud3, Retreg3, Soat1, Cyp51, Sub1, Arhgap26,
Gclm, Zkscan3, Atp1a2, Trim17, Nfkbia, Ppp2r1a, Tnfaip1, Mdga1, Fpr2, Ppia, Kif16b, Noazfp, Klf3, Dalrd3, Cxxc1, Epha1, Tnfrsf22, Ppp2r3a, Ech1, Mpdu1, Gm21985, Arhgap21, Krtap2-22, Spred2, Arf5,
Cd74, Echdc1, Nudt17, Olfml3, Tlr2, Rnft2, Vasp, Dusp19, Sdhaf3, Rps18, Klrb1b, Tbck, Rnf128, Srsf11, Copg1, Katnb1, Mrpl15, Purg, Rab33b, Atp8b5, Gins3, Gars1, Lpar1, Olfm3, Zfp871,
Etv3, Dcun1d2, Enc1, Zscan2, Babam2, Skic2, Nfx1, Atp5pf, Primpol, Itsn2, Tsen2, Mms22l, Havcr2, Ankrd52, Ube2k, Smim8, Abcb8, Ptger4, Dync1h1, 6330409D20Rik, Or6ae1, Scnn1g, Mrpl45, Oxld1, Flii,
Ranbp10, Mss51, Bcl11b, Pomk, Metap1d, Daxx, Pcsk7, Aldh2, Pgam5, Gpr34, Bcs1l, Lzts3, Mypop, Pou3f2, Map7, Pole3, Chtf18, Sec22b, Mtx3, Ammecr1l, Actr3, Arhgap1, Prrc2c, Creb1, Cfap36,
Fxr1, Penk, Rbl2, Rpain, Itgam, Zfp286, Zfp87, Mbnl3, Slc38a6, Arhgap45, Alg5, Zfpm1, Synm, Csf2, Pramel12, Klf16, Dedd, Mrps15, Mtif2, Vcp, Ezr, Pigyl, Trim30a, Usp14, Fbxo28,
Rad1, Ammecr1, Paqr8, Mpv17l, Rrp15, Als2, Cpsf7, Rnh1, Tuba4a, Cln5, Piga, Nle1
